Organism: Mus musculus
Source: TFLink, small- and large-scale evidence

Targets (6):
Comp Creb3 Ccna2 Cdkn2a Nfatc1 Bcl2l11

Transcription factor: Zbtb7a (zinc finger and BTB domain containing 7a)
